Linum corymbulosum: curated Gene Ontology annotations
Source: UniProt-GOA
Evidence codes: IDA direct assay

(+)-lariciresinol biosynthetic process (biological process, GO:1902132)
- PLR_Lc1 (Bifunctional pinoresinol-lariciresinol reductase): involved in, IDA PMID:18489708

(+)-lariciresinol catabolic process (biological process, GO:1902131)
- PLR_Lc1: involved in, IDA PMID:18489708

(+)-pinoresinol catabolic process (biological process, GO:1902125)
- PLR_Lc1: involved in, IDA PMID:18489708

(-)-secoisolariciresinol biosynthetic process (biological process, GO:1902138)
- PLR_Lc1: involved in, IDA PMID:18489708

lignan biosynthetic process (biological process, GO:0009807)
- PLR_Lc1: involved in, IDA PMID:18489708

lariciresinol reductase activity (molecular function, GO:0010284)
- PLR_Lc1: enables, IDA PMID:18489708

pinoresinol reductase activity (molecular function, GO:0010283)
- PLR_Lc1: enables, IDA PMID:18489708
